Organism: Homo sapiens
Source: Probes & Drugs

Targets (8):
- CDK16 (cyclin dependent kinase 16): inhibitor; biochemical pActivity 7.27
- CDK17 (cyclin dependent kinase 17): inhibitor; biochemical pActivity 6.0
- CDKL5 (cyclin dependent kinase like 5): inhibitor; biochemical pActivity 7.33
- CLK1 (CDC like kinase 1): inhibitor; biochemical pActivity 6.16
- CLK4 (CDC like kinase 4): inhibitor; biochemical pActivity 5.85
- DYRK1A (dual specificity tyrosine phosphorylation regulated kinase 1A): inhibitor; biochemical pActivity 5.82
- GSK3A (glycogen synthase kinase 3 alpha): inhibitor; biochemical pActivity 9.04
- GSK3B (glycogen synthase kinase 3 beta): inhibitor; biochemical pActivity 8.63

Compound: SB-698596-AC
